# EC-GI-10

Organism: Homo sapiens
Source: Harmonizome dataset GDSC Cell Line Gene Expression Profiles
Set type: cell line
Association: gene-cell line associations by differential expression of gene across cell lines
Measurement: gene expression by microarray

A immortal human esophagus-derived cell line cell that has the characteristics: Produce hypercalcemia in nude mice. PTH-related protein, IL-1alpha producing. (Cell Line Ontology, CLO_0051378)

High expression (233):
IL33R, RNF31, SPSB3, PELP1, NUP214, SOX15, GOLGA2, TM9SF1, PSMB5, POLR2C, GPR107, NEDD8, EIF2B4, NIT1, COPA, RRAGA, TTC17, OGFOD2, GRIN2D, KRT17, NRBP1, PEX16, IPO4, TMEM87A, YIF1A,
DAD1, EMC6, MOGS, YIPF2, ENTR1, PPP1R26, TBL3, PPM1G, PCK2, TVP23B, PRPF4, CRIPT, SLC35C1, NDE1, MYBBP1A, NOL6, SEC16A, VAMP2, CSNK2A2, TRAPPC12, KHNYN, TRPV1, GORASP2, JAG1, ZFPL1,
ARF4, NELFB, SNX6, PSMB6, ACBD3, IL1B, CIAPIN1, KRT14, CDC37L1, DDX42, SLC7A5, MRPS2, TM9SF4, PRSS21, MUC5AC, WNT7A, TLX3, NFE2L1, TPBG, PRMT5, FGF21, RAB14, ITGB4, CTDNEP1, FSCN1,
ATG13, ITGA3, CIZ1, USP14, TEP1, OLAH, RELA, ZNF408, ADAMTS7, XCR1, SRP54, TP63, PPP1R11, CRYBB1, CHAC1, PPP6C, CALCOCO2, SNAPC3, COQ10B, OR1D2, DMRT1, CDRT4, SLC22A1, CRK, HTR7P1,
TERF2, BCL2L2, ADAM17, GFRA4, RECQL5, SCNM1, ZNRD2, FOXC2, CYP51A1, NR1H2, BAZ2A, SLC6A5, AQP3, GTF2F1, PNMA3, GCKR, ZER1, INPP5E, RNF167, IMP4, DKFZP434A062, SLC25A23, SCNN1D, FKBP15, RPS6,
NAPG, POLE3, DUSP11, EIF3D, ALOX12, ADRA2B, SART1, TMPRSS15, APBA3, BAG4, RPA1, TIPARP, DCAF10, FBP2, FSHR, HSPA5, GOLGA3, EEF1AKMT3, TMC7, ERAL1, SHBG, GRPEL1, GAST, NUBP2, OSBPL2,
MYL7, FLII, SF3B2, SMYD5, AADAC, YES1, KPNB1, PRPF8, SENP3, AXIN1, GAPDHS, KDELR2, ALOX12P2, ANAPC2, COASY, SLC3A2, LCN2, LOC145678, CHST1, GOT2, BSPRY, PMPCA, TPRA1, PDHX, AKAP10,
ANKRD40, RING1, INSRR, CPS1-IT1, ALG3, SPG7, MTMR8, UBE2Z, GOLGA5, RGS11, RNPS1, ANKEF1, LTB4R, SP4, AARS1, MAPRE3, IFT70A, CCDC33, KRT16, DERL1, CDK9, DOLK, RABGGTA, OR2B2, IRF9,
NMT1, VAPA, ACR, COPG1, CREB3, NDEL1, B4GALT7, SIRT5, OGFOD1, USP36, ARHGAP1, SLC52A1, OR51E2, RBM17, NBR2, COPB2, TINAGL1, MTX1, CCNB1IP1, NECAB2, PUM3, SPATS2, MCRS1, UBAC1, PAMR1,
NUP58, BAIAP3, LFNG, PPP4R1, SUPT7L, PNPO, HOXB9, SPAM1

Low expression (138):
- EDEM2 (ER degradation enhancing alpha-mannosidase like protein 2)
- CEP250 (centrosomal protein 250)
- HCFC2 (host cell factor C2)
- CRBN (cereblon)
- RBM39 (RNA binding motif protein 39)
- RYBP (RING1 and YY1 binding protein)
- ZBTB14 (zinc finger and BTB domain containing 14)
- GEMIN8 (gem nuclear organelle associated protein 8)
- CBLL1 (Cbl proto-oncogene like 1)
- YTHDF3 (YTH N6-methyladenosine RNA binding protein F3)
- TXNL1 (thioredoxin like 1)
- CDKN2C (cyclin dependent kinase inhibitor 2C)
- IPPK (inositol-pentakisphosphate 2-kinase)
- DENND1A (DENN domain containing 1A)
- USP33 (ubiquitin specific peptidase 33)
- MBD1 (methyl-CpG binding domain protein 1)
- ZDHHC6 (zDHHC palmitoyltransferase 6)
- RSBN1 (round spermatid basic protein 1)
- FRYL (FRY like transcription coactivator)
- USP48 (ubiquitin specific peptidase 48)
- FN3KRP (fructosamine 3 kinase related protein)
- SAXO6 (stabilizer of axonemal microtubules 6)
- FIG4 (FIG4 phosphoinositide 5-phosphatase)
- GPALPP1 (GPALPP motifs containing 1)
- RAD51B (RAD51 paralog B)
- TMEM50A (transmembrane protein 50A)
- ARHGAP33 (Rho GTPase activating protein 33)
- ATP9B (ATPase phospholipid transporting 9B)
- SUCLA2 (succinate-CoA ligase ADP-forming subunit beta)
- PRDX3 (peroxiredoxin 3)
- RALGAPB (Ral GTPase activating protein non-catalytic subunit beta)
- MINDY1 (MINDY lysine 48 deubiquitinase 1)
- ELK1 (ETS transcription factor ELK1)
- KIF20B (kinesin family member 20B)
- YTHDF2 (YTH N6-methyladenosine RNA binding protein F2)
- RCBTB2 (RCC1 and BTB domain containing protein 2)
- ZNF35 (zinc finger protein 35)
- ATXN10 (ataxin 10)
- ZBTB44 (zinc finger and BTB domain containing 44)
- RCHY1 (ring finger and CHY zinc finger domain containing 1)
- MED4 (mediator complex subunit 4)
- ACTR8 (actin related protein 8)
- PCDH7 (protocadherin 7)
- ACAA2 (acetyl-CoA acyltransferase 2)
- GBE1 (1,4-alpha-glucan branching enzyme 1)
- MARCHF6 (membrane associated ring-CH-type finger 6)
- NSF (N-ethylmaleimide sensitive factor, vesicle fusing ATPase)
- TXNL4A (thioredoxin like 4A)
- NFYC (nuclear transcription factor Y subunit gamma)
- DYNLRB1 (dynein light chain roadblock-type 1)
- RRAGB (Ras related GTP binding B)
- MACF1 (microtubule actin crosslinking factor 1)
- FXYD2 (FXYD domain containing ion transport regulator 2)
- VPS41 (VPS41 subunit of HOPS complex)
- EZH2 (enhancer of zeste 2 polycomb repressive complex 2 subunit)
- ASTN2 (astrotactin 2)
- UBE4A (ubiquitination factor E4A)
- RALY (RALY heterogeneous nuclear ribonucleoprotein)
- NCOA6 (nuclear receptor coactivator 6)
- PEX6 (peroxisomal biogenesis factor 6)
- FKBP3 (FKBP prolyl isomerase 3)
- RBM3 (RNA binding motif protein 3)
- OMG (oligodendrocyte myelin glycoprotein)
- COMMD10 (COMM domain containing 10)
- EIF4EBP2 (eukaryotic translation initiation factor 4E binding protein 2)
- CAT (catalase)
- VPS13C (vacuolar protein sorting 13 homolog C)
- MCCC1 (methylcrotonyl-CoA carboxylase subunit 1)
- RPE (ribulose-5-phosphate-3-epimerase)
- TGOLN2 (trans-golgi network protein 2)
- SLC12A2 (solute carrier family 12 member 2)
- CCDC14 (coiled-coil domain containing 14)
- AUH (AU RNA binding methylglutaconyl-CoA hydratase)
- CIB2 (calcium and integrin binding family member 2)
- SENP7 (SUMO specific peptidase 7)
- RCBTB1 (RCC1 and BTB domain containing protein 1)
- RPN2 (ribophorin II)
- ZMYM4 (zinc finger MYM-type containing 4)
- BBS7 (Bardet-Biedl syndrome 7)
- PTPRJ (protein tyrosine phosphatase receptor type J)
- PDK3 (pyruvate dehydrogenase kinase 3)
- RBM6 (RNA binding motif protein 6)
- UBE2D3 (ubiquitin conjugating enzyme E2 D3)
- PI4KA (phosphatidylinositol 4-kinase alpha)
- DNAJB5 (DnaJ heat shock protein family (Hsp40) member B5)
- S100PBP (S100P binding protein)
- TIA1 (TIA1 cytotoxic granule associated RNA binding protein)
- PIAS1 (protein inhibitor of activated STAT 1)
- RBBP4 (RB binding protein 4, chromatin remodeling factor)
- XPO1 (exportin 1)
- C1QTNF3 (C1q and TNF related 3)
- IFT140 (intraflagellar transport 140)
- PTCH1 (patched 1)
- CD200 (CD200 molecule)
- CRYZL1 (crystallin zeta like 1)
- HGF (hepatocyte growth factor)
- SARM1 (sterile alpha and TIR motif containing 1)
- DLD (dihydrolipoamide dehydrogenase)
- TXK (TXK tyrosine kinase)
- UTP11 (UTP11 small subunit processome component)
- NRF1 (nuclear respiratory factor 1)
- ANKRD17 (ankyrin repeat domain 17)
- PRP4K (pre-mRNA processing factor kinase PRP4K)
- UBR2 (ubiquitin protein ligase E3 component n-recognin 2)
- GTF2B (general transcription factor IIB)
- PDZD2 (PDZ domain containing 2)
- ASAH1 (N-acylsphingosine amidohydrolase 1)
- PKN2 (protein kinase N2)
- NASP (nuclear autoantigenic sperm protein)
- RBMS3 (RNA binding motif single stranded interacting protein 3)
- MBD2 (methyl-CpG binding domain protein 2)
- PPP2R2D (protein phosphatase 2 regulatory subunit Bdelta)
- BRIP1 (BRCA1 interacting DNA helicase 1)
- TIMM8B (translocase of inner mitochondrial membrane 8 homolog B)
- PPWD1 (peptidylprolyl isomerase domain and WD repeat containing 1)
- FOXJ3 (forkhead box J3)
- MTRF1 (mitochondrial translation release factor 1)
- NHEJ1 (non-homologous end joining factor 1)
- SLC43A3 (solute carrier family 43 member 3)
- DNAJC7 (DnaJ heat shock protein family (Hsp40) member C7)
- BTBD1 (BTB domain containing 1)
- HSD17B10 (hydroxysteroid 17-beta dehydrogenase 10)
- ERGIC3 (ERGIC and golgi 3)
- OAS2 (2'-5'-oligoadenylate synthetase 2)
- CPQ (carboxypeptidase Q)
- DCUN1D4 (defective in cullin neddylation 1 domain containing 4)
- ZNF230 (zinc finger protein 230)
- ZDHHC3 (zDHHC palmitoyltransferase 3)
- MRPL16 (mitochondrial ribosomal protein L16)
- NNT (nicotinamide nucleotide transhydrogenase)
- ARFRP1 (ARF related protein 1)
- PARP16 (poly(ADP-ribose) polymerase family member 16)
- CREB1 (cAMP responsive element binding protein 1)
- PCM1 (pericentriolar material 1)
- DEAF1 (DEAF1 transcription factor)
- ATP5PO (ATP synthase peripheral stalk subunit OSCP)
- PIKFYVE (phosphoinositide kinase, FYVE-type zinc finger containing)
- LCMT2 (leucine carboxyl methyltransferase 2)
